Organism: Homo sapiens
Source: Probes & Drugs

Targets (20):
- ALDH1A1 (aldehyde dehydrogenase 1 family member A1): biochemical pActivity 4.35
- BLM (BLM RecQ like helicase): biochemical pActivity 4.7
- CACNA1C (calcium voltage-gated channel subunit alpha1 C): activator
- CACNA1D (calcium voltage-gated channel subunit alpha1 D): activator
- CACNA1S (calcium voltage-gated channel subunit alpha1 S): activator
- CHRM1 (cholinergic receptor muscarinic 1): biochemical pActivity 8.0
- CYP1A2 (cytochrome P450 family 1 subfamily A member 2): biochemical pActivity 6.6
- CYP2C19 (cytochrome P450 family 2 subfamily C member 19): biochemical pActivity 7.0
- CYP2C9 (cytochrome P450 family 2 subfamily C member 9): biochemical pActivity 5.6
- CYP2D6 (cytochrome P450 family 2 subfamily D member 6 (gene/pseudogene)): biochemical pActivity 4.4
- CYP3A4 (cytochrome P450 family 3 subfamily A member 4): biochemical pActivity 6.15
- FTL (ferritin light chain): biochemical pActivity 4.6
- HIF1A (hypoxia inducible factor 1 subunit alpha): biochemical pActivity 5.6
- LEF: biochemical pActivity 4.6
- MAPT (microtubule associated protein tau): biochemical pActivity 4.5
- NFKB1 (nuclear factor kappa B subunit 1): biochemical pActivity 4.55
- NFO: biochemical pActivity 4.9
- NPSR1 (neuropeptide S receptor 1): biochemical pActivity 5.3
- PMP22 (peripheral myelin protein 22): biochemical pActivity 4.07
- TSHR (thyroid stimulating hormone receptor): biochemical pActivity 4.4

Compound: FPL 64176
